GO term: ketone biosynthetic process
Species: Bos taurus
Database: Gene Ontology annotations
Description: The chemical reactions and pathways resulting in the formation of ketones, a class of organic compounds that contain the carbonyl group, CO, and in which the carbonyl group is bonded only to carbon atoms. The general formula for a ketone is RCOR, where R and R are alkyl or aryl groups.
Identifier: GO:0042181
Synonyms: ketone anabolism; ketone biosynthesis; ketone formation; ketone synthesis
Parent terms: is a ketone metabolic process; is a small molecule biosynthetic process
Child terms with annotated genes: menaquinone biosynthetic process (1); methylglyoxal biosynthetic process (1); aldosterone biosynthetic process (3); vitamin K biosynthetic process (1); testosterone biosynthetic process (1); quinone biosynthetic process (15)
Aspect: biological process
Evidence codes: IEA electronic annotation

Genes annotated directly (1):
- BDH1 (3-hydroxybutyrate dehydrogenase 1): involved in, IEA

Further genes annotated to more specific terms (20):
- COQ2 (coenzyme Q2, polyprenyltransferase)
- COQ3 (coenzyme Q3, methyltransferase)
- COQ4 (coenzyme Q4)
- COQ5 (coenzyme Q5, methyltransferase)
- COQ6 (coenzyme Q6, monooxygenase)
- COQ7 (coenzyme Q7, hydroxylase)
- COQ8A (coenzyme Q8A)
- COQ9 (coenzyme Q9)
- CYP11B1 (cytochrome P450, subfamily XI B, polypeptide 1)
- F1MU47
- FDX2 (ferredoxin 2)
- FDXR (ferredoxin reductase)
- HSD17B1 (hydroxysteroid 17-beta dehydrogenase 1)
- LOC787628 (cytochrome P450 11B1, mitochondrial)
- NDUFA9 (NADH:ubiquinone oxidoreductase subunit A9)
- PDSS1 (decaprenyl diphosphate synthase subunit 1)
- PDSS2 (decaprenyl diphosphate synthase subunit 2)
- RTN4IP1 (reticulon 4 interacting protein 1)
- TPI1 (triosephosphate isomerase 1)
- UBIAD1 (UbiA prenyltransferase domain containing 1)
